Factor: CBX8 (chromobox 8)
Species: Homo sapiens
Database: ChIP-Atlas target genes
Method: ChIP-seq peaks within 1 kb of the transcription start site, averaged over public experiments; at most 1,000 genes are listed

Genes ranked by mean peak score (340):
LRRC15, NDUFAF3, DALRD3, MTRNR2L2, MTRNR2L8, RGS3, KLF14, TAL1, TYW3, CRYZ, IL17C, RGPD2, RGPD1, TLX2, QTGAL, ZMIZ2, MRPL34, PLCH2, TRPV3, FOXI3, KCNN3, GJC1, LRRC14B, MTRNR2L9, CBFA2T3,
MTRNR2L10, DFFB, CEP104, POLL, DPCD, OXR1, TMOD1, MTRNR2L6, DMBX1, KLHL2, ATF3, LAMA5, FDX1, SORBS2, CHN1, EXOC3, RUNX2, IL20RA, PRELID3A, ENTREP2, S1PR1, IL17D, ADORA2A, SLC6A20, POLR2J3,
IL6ST, GATA2, CCND1, CCDC110, KRT36, ZNF608, MAK, CDK6, ZSWIM9, LIG1, TRIM36, WRAP73, VGLL2, CDCA7, NEUROD2, MTRNR2L1, TMEM191C, DPYSL2, SSBP2, TLX3, USP17L5, USP17L30, USP17L29, USP17L28, USP17L27,
USP17L26, USP17L25, USP17L24, CLTCL1, PPP1R36, FOXO3, SFRP2, GFI1, SNCA, ZEB1, FAM47E-STBD1, FAM47E, EIF4E3, RAB3C, PLEKHG3, TMEM191B, TNFRSF11A, SLC25A4, ZNF521, ALX1, SCML4, AMZ2, HSH2D, SCML1, PRDM14,
CNPY1, ZBTB18, LHX6, USP17L20, USP17L18, USP17L11, H4C12, TMEM106B, STXBP5L, IQSEC1, GADL1, BCO1, VAT1L, PDK3, HTR7, UFSP2, ANKRD60, C3orf70, DENND3, JARID2, MAD1L1, ERRFI1, SGCE, SNX16, MAP7D3,
NEK3, ACP7, GLB1L3, SMN2, SMN1, DNAH12, SNX25, PIK3CD, CFAP97, RXFP2, NKX2-4, GNAL, SLC30A3, LHX1, NFATC2, BAMBI, SRF, CAMSAP2, SP9, SLC16A10, CRYBG1, DGCR6L, NUDT4B, ZC3H12C, VWA3B,
SOX7, GJA3, POLDIP3, MSRB3, EML6, FOXN4, CTXND1, SYTL3, MYOF, SLFN11, DMRTA2, WASHC5, NSMCE2, PBX3, CD320, NPL, PBX1, GLT8D2, ADAMTS19, TPTEP2-CSNK1E, FAR2, PEG10, OLIG3, KLHDC7A, POLR3A,
EBF1, KIF17, SCNM1, LYSMD1, C1orf21, PGK1, THAP12, GVQW3, GTF2IRD2B, RCOR3, ARPP21, ADRA1A, PPFIBP2, H4C3, RNF182, PARP8, JAKMIP2, TEKT1, CAPS2, DNAAF1, WDFY1, NOXA1, DCT, CDH12, HPSE2,
ZCCHC12, MYC, INO80D, NDUFS7, CYP4F11, WDR74, TDRKH, LURAP1, APRT, FITM2, TAB2, DPT, CALM1, PPM1A, PRCC, WASF3, SLC10A7, MEMO1, ITFG2, CBFA2T2, SNAPC3, HM13, HAPSTR1, UNK, FLT4,
FHDC1, DBF4B, PCBP2, HYLS1, DERL3, CBX2, DNM3, CLTB, FBXW10B, SPRY1, LRATD2, HLA-DMB, FZD1, EGR2, CD55, DAD1, MCF2L, MARCHF6, BCL2L1, WDCP, STK32C, NIBAN1, LRRC27, HEY2, CYP26B1,
RPS20, PEX5L, INSM2, ADNP, OTX1, LZTFL1, HMGCR, ADAR, ATP6V1C2, ZSWIM7, TTC19, ETNPPL, WWTR1, WASHC2A, SLC25A32, DCAF13, RPS26, ZKSCAN2, DSTYK, NBN, DNAAF11, ARRDC4, TATDN1, POU2AF1, NHLH2,
NDUFB9, LRP1B, RPL3, FUS, ZNF572, HMG20B, CCDC69, FERMT2, EGFLAM, DNAJB12, C10orf105, ZNF804B, UXS1, H4C15, H4C14, DNAJC16, ATP1B2, WHRN, NAALAD2, COQ8A, BTRC, TMEM255B, SIRT4, SPATA13, CEP63,
CCNI, ANAPC13, KHK, SSNA1, ING2, ANAPC2, GINS1, ZDBF2, LEF1, CTTNBP2, C1S, ERG, LIMS2, CYP4V2, RPS7, NRN1, DLX1, HSPA9, UBAP2L, LTAP1, ZNF491, RPLP0, SELENOT, B4GALT7, TIMM21,
PROX1, FBXO15, CDKN2AIP, YPEL5, THBS4, PRSS12, PPP1R3F, PLCXD2, NR5A2, ANKRD26, KDM5C, H2BC4, INTS2, NOTCH1, ITGB4
